Organism: Bos taurus
Source: Gene Ontology annotations
Aspect: biological process
Evidence codes: ISA sequence alignment

Genes annotated directly (1):
- KCNMA1 (potassium calcium-activated channel subfamily M alpha 1): involved in, ISA PMID:8973172

GO term: eye blink reflex
The reflex process in which a mechanical stimulus applied to the eye elicits a response of the eyelid closing.
Identifier: GO:0060082
Synonyms: nictitating membrane reflex
Parent terms: is a reflex
